microRNA set: GO0071944 cell periphery
Species: Mus musculus
Database: miEAA, miRWalk GO mature

microRNAs (20):
mmu-miR-9-5p, mmu-miR-17-5p, mmu-miR-181a-5p, mmu-miR-124-3p, mmu-miR-301b-3p, mmu-miR-143-3p, mmu-miR-324-3p, mmu-miR-19b-3p, mmu-miR-133a-3p, mmu-let-7b-5p, mmu-miR-145a-5p, mmu-miR-30e-5p, mmu-miR-24-3p, mmu-miR-340-5p, mmu-miR-200a-3p, mmu-miR-149-5p, mmu-miR-362-5p, mmu-miR-15a-5p, mmu-miR-1a-3p, mmu-miR-31-5p
